Abnormal Head Size (MP:0011496)
Mus musculus, Enrichr library KOMP2 Mouse Phenotypes 2022

Set type: genes associated with a phenotype
Resource: https://www.mousephenotype.org/

Genes (17):
Atp13a1, Cdh11, Cnnm2, Cyb561, Enkur, Itch, Mettl23, Niban1, Npr2, Nxn, Phgdh, Slc25a1, Slmap, Smoc1, Spred1, Tmem209, Ubn2
